STAT3 (signal transducer and activator of transcription 3) (part 5 of 5)
Homo sapiens, UniBind robust binding sites

Method: ChIP-seq peaks with a well-placed motif match, within 1000 bases of a transcription start site; from most of the collection's experiments

Genes with a site, most supported first, continued:
LINC01460, ENSG00000277035, AC074011.1, PPP1CB, LOC100505774, TRMT61B, WDR43, YPEL5, GALNT14, CAPN14, XDH, TTC27, LTBP1, ENSG00000119812, HEATR5B, GPATCH11, PRKD3, PRKD3-DT, RMDN2, ENSG00000235848, THUMPD2, ENSG00000227028, AC010883.3, RN7SL531P, THADA,
PLEKHH2, DYNC2LI1, PPM1B, ENSG00000273106, ENSG00000285542, PREPL, CAMKMT, LINC01833, ENSG00000274547, EPAS1, ENSG00000273269, FBXO11, LOC100506235, FOXN2, AC008280.3, ENSG00000227799, CCDC88A, PPP4R3B, PPIAP63, RNU1-32P, AC007381.2, RPL26P13, RNA5SP95, PUS10, PEX13,
SANBR, ENSG00000212978, DEMA1, ENSG00000289247, COMMD1, MDH1, WDPCP, ENSG00000289943, RAB1A, ACTR2, ENSG00000273763, RN7SL635P, LINC03050, LINC02831, PNO1, DNAAF10, CNRIP1, ANTXR1, SMANTIS, PCBP1-AS1, TIMCC, AC022201.2, ENSG00000235035, VAX2, ATP6V1B1,
TEX261, LOC105374796, OR7E91P, NAGK, AC007881.3, RNU6-105P, DYSF, ENSG00000289615, SFXN5, DGUOK-AS1, TET3, AC073046.1, ENSG00000257800, AC073263.2, LBX2, LBX2-AS1, LINC01293, TACR1-AS1, SUCLG1, ENSG00000289076, DNAH6, ENSG00000213400, ENSG00000186854, AC022210.2, SH2D6,
RN7SL126P, VAMP8, POLR1A, PTCD3, KDM3A, RMND5A, CYTOR, KRCC1, THNSL2, ZNF892, ENSG00000289370, ENSG00000233275, ANKRD33BP1, LINC03052, ENSG00000291126, TMEM127, CIAO1, ANKRD39, ANKRD36B, AC092675.1, TSGA10, LIPT1, ENSG00000273155, EIF5B, AC018690.1,
PDCL3, RPL31, AC016738.1, CNOT11, MAP4K4, IL18R1, IL18RAP, SLC67A2, TMEM182, LINC01159, TGFBRAP1, FHL2, RANBP2, CCDC138, ANAPC1, RN7SL297P, ENSG00000278962, ZC3H6, SLC20A1, ENSG00000237753, CKAP2L, PAX8-AS1, ENSG00000279957, LINC01191, ENSG00000236255,
RN7SL111P, LINC01956, TMEM37, EPB41L5, RALB, TSN, AC012508.1, AC012508.2, ERCC3, AC068282.1, AC010976.1, WDR33, ENSG00000230992, RAB3GAP1, HNMT, KYNU, LINC01911, LYPD6B, LYPD6, LOC105373682, RND3, RBM43, GPD2, PKP4, CCDC148,
MARCHF7, AC009961.1, MIR4785, PSMD14, EIF3EP2, IFIH1, FIGN, SPC25, FASTKD1, SSB, ERICH2, ENSG00000234350, DLX2, DLX2-DT, LOC105373742, MAP3K20, LINC01960, ENSG00000280414, MIR933, LNPK, AGPS, AGPS-DT, IFT70B, OSBPL6, CHROMR,
PRKRA, PJVK, FKBP7, AC010680.2, ENSG00000237877, ZC3H15, GULP1, AC133106.1, OSGEPL1, OSGEPL1-AS1, HIBCH, MFSD6, NAB1, STAT1, MYO1B, ENSG00000274845, LINC01825, STK17B, CCDC150, ENSG00000282836, PGAP1, FTCDNL1, TYW5, MAIP1, SGO2,
ENSG00000290905, BZW1, BZW1-AS1, NDUFB3, HYCC2, SNORD11B, ICA1L, LOC729532, NDUFS1, EEF1B2, AC008269.1, ENSG00000237892, CCNYL1, AC083900.1, RPL9P14, PTH2R, ENSG00000289002, SPAG16, ENSG00000196096, VWC2L, SNHG31, LINC01614, LINC00607, CXCR1, TMBIM1,
CATIP, CATIP-AS2, AC021016.3, CYP27A1, PRKAG3, MIR375, CFAP65-AS1, DNPEP, STK11IP, AC019211.1, SCG2, AC062015.1, RHBDD1, ENSG00000290086, MFF, MFF-DT, AGFG1, MIR5703, SLC19A3, CCL20, PID1, SLC16A14, SP100, RNU6-268P, ENSG00000230385,
AC017104.3, LINC00471, COPS7B, PDE6D, DIS3L2, ALPP, EIF4E2, TIGD1, MIR5001, UGT1A7, AC005538.3, RNU1-31P, UBE2F, KLHL30, PER2, NDUFA10, AC124861.1, ANKMY1, DUSP28, LINC03100, ENSG00000291147, NRSN2-AS1, SLC52A3, C20orf202, AL136531.1,
SIRPB2, LOC105372502, PTPRA, MRPS26, DDRGK1, SLC4A11, AL109976.1, ATRN, CDC25B, PANK2, LINC01433, PRNP, CDS2, TMX4, ENSG00000229766, ANKEF1, LOC128706665, JAG1, AL109837.3, SNRPB2, AL034428.1, DZANK1, POLR3F, RPL12P12, CFAP61,
CRNKL1, FOXA2, ENTPD6, PYGB, AL078587.1, AL078587.2, MCTS2, MIR3193, BCL2L1-AS1, ENSG00000286311, C20orf144, ZNF341, LOC124904890, RALY, RALY-AS1, PROCR, ENSG00000279253, RBM39, DLGAP4, SAMHD1, RBL1, AL136172.1, MROH8, MANBAL, BLCAP,
AL109614.1, CTNNBL1, ENSG00000235408, SACK1D, LPIN3, CHD6, HNF4A, R3HDML-AS1, TTPAL, PABPC1L, STK4, STK4-DT, SDC4, DBNDD2, PIGT, WFDC2, UBE2C, CTSA, NCOA5, CD40, ELMO2, TP53RK, ENSG00000271784, LOC100131496, RNU6-563P,
NCOA3, AL354813.1, SNORD12, SNORD12B, ENSG00000277967, RNF114, UBE2V1, CEBPB, CEBPB-AS1, BCAS4, ENSG00000228663, ATP9A, AL031674.1, RTF2, RAB22A, AL389889.1, PHACTR3, MIR3195, SS18L1, AL354836.1, LAMA5-AS1, KCNQ2, SRMS, FNDC11, RTEL1,
UCKL1, PRPF6, ANKRD20A11P, RBM11, HSPA13, BTG3, ADAMTS1, ENSG00000232855, LTN1, CCT8, AF124730.1, ENSG00000156273, CLDN8, KRTAP27-1, SCAF4, ENSG00000237138, URB1, ENSG00000256073, ENSG00000289939, IFNGR2, ITSN1, CRYZL1, ATP5PO, LOC124905013, SLC5A3,
MRPS6, ENSG00000272657, LINC00160, LINC01426, RUNX1-AS1, SETD4, ENSG00000236677, CLDN14-AS1, ENSG00000289221, SIM2, AP001429.1, ENSG00000289927, LCA5L, SH3BGR, MIR6508, BACE2, MIR3197, PRDM15, ENSG00000289322, AP001628.2, PKNOX1, HSF2BP, RRP1B, PDXK, PWP2,
KRTAP12-2, UBE2G2, ENSG00000236519, MIR6815, COL6A1, MCM3AP, YBEY, PCNT, ENSG00000290931, BCL2L13, MICAL3, PEX26, AC016027.1, ENSG00000288683, USP18, SLC25A1, UFD1-AS1, C22orf39, SEPTIN5, RTL10, THAP7, THAP7-AS1, AC244250.1, IGLV3-21, DERL3,
GGT5, AP000355.1, SGSM1, MIAT, ENSG00000226912, ENSG00000230051, PITPNB, TTC28-AS1, ENSG00000277460, Z93930.3, GAS2L1, THOC5, ZMAT5, UQCR10, LOC105372988, LIF-AS2, OSM, ENSG00000230137, PES1, TCN2, OSBP2, SELENOM, RNF185, MIR3928, RNU6-1128P,
ENSG00000213888, DEPDC5, AL008719.1, RTCB, HMGXB4, TOM1, MCM5, APOL4, MYH9-DT, EIF3D, NCF4-AS1, CSF2RB, MPST, TST, LOC100506271, SH3BP1, ENSG00000285304, MIR658, SUN2, MIEF1, ATF4, RPS19BP1, GRAP2, RPL7P52, ADSL,
ENSG00000284431, SGSM3, RPL4P6, ST13, XPNPEP3, POLR3H, PMM1, SNU13, C22orf46P, NAGA, Z99716.2, NFAM1, MCAT, EFCAB6, EFCAB6-DT, MIR1249, KIAA0930, AL121672.1, LINC00898, EPIC1, TRABD, TUBGCP6, ENSG00000288871, MAPK12, ADM2,
SCO2, CHL1-AS1, AC018814.1, CRBN, EDEM1, AC026202.3, SSUH2, ENSG00000291007, RAD18, CIDEC, EMC3, ENSG00000180385, ENSG00000291224, PPARG, TSEN2, MKRN2OS, TMEM40, XPC, LSM3, EAF1, METTL6, COLQ, HACL1, BTD, AC090953.2,
AC090948.2, ENSG00000228956, RARB, AZI2, ZCWPW2, ENSG00000283563, RBMS3, ENSG00000287774, ENSG00000288926, GPD1L, GLB1, TMPPE, PDCD6IP, PDCD6IP-DT, TRANK1, MLH1, EPM2AIP1, ACVR2B, ACVR2B-AS1, RNU6-1227P, ENSG00000284669, CX3CR1, SLC25A38, AC104850.2, RPSA,
RN7SL411P, RPL14, ZNF619, CTNNB1, SEC22C, NKTR, ZBTB47, ENSG00000230084, LOC124906232, ACKR2, AC099329.2, ENSG00000290317, TCAIM, ZNF852, KIAA1143, KIF15, EXOSC7, ZDHHC3, CDCP1, LZTFL1, AC099782.2, CCR1, LINC02009, ALS2CL, SETD2,
ENSG00000227398, KIF9, KLHL18, ENSG00000280173, ELP6, ZNF589, PFKFB4, SLC25A20, P4HTM, LOC124909376, DALRD3, LAMB2, BSN, BSN-DT, APEH, GMPPB, IP6K1, RBM6, HYAL3, NAA80, HYAL2, RASSF1, RASSF1-AS1, NPRL2, CYB561D2,
ENSG00000272104, RAD54L2, TEX264, LOC124906237, RPL29, DUSP7, WDR82, GLYCTK, SNORD19, ENSG00000252787, ENSG00000280904, GLT8D1, SPCS1, PRKCD, ACTR8, SELENOK, ENSG00000289063, LOC124909383, TASOR, ARHGEF3, AC097358.2, IL17RD, ENSG00000174840, AC092418.2, RPP14,
HTD2, CEP15, PTPRG-AS1, SCAANT1, PSMD6, ADAMTS9, RN7SL418P, LOC105377155, EIF4E3, AC134508.2, PPP4R2, ZNF717, ENSG00000243694, TMEM183AP5, LINC00971, RNU6-488P, STX19, CRYBG3, ENSG00000282527, CLDND1, CLDND1-AS1, MIR3921, NIT2, PCNP, AC020651.1,
AC020651.2, RDUR, CBLB, ENSG00000288848, ENSG00000239455, ENSG00000242759, DUBR, CIP2A, DZIP3, ENSG00000240766, CCDC80, ENSG00000242770, USF3, ZDHHC23, AC128687.2, ARHGAP31, RPL10P7, COX17, GSK3B, LRRC58, BTNL12P, AC126182.3, FSTL1, POLQ, CSTA,
SEMA5B, HACD2, ENSG00000239523, KALRN, UMPS, ENSG00000288713, ENSG00000280042, ZNF148, ENSG00000289324, ENSG00000288769, MCM2, SEC61A1, EEFSEC, RUVBL1, GATA2, ENSG00000244300, AC112484.3, ENSG00000290242, ACAD9, ACAD9-DT, TMCC1-DT, PIK3R4, TOPBP1, ENSG00000291042, RYK,
PPP2R3A, ARMC8, FAIM, PIK3CB, MRPS22, LRRC78P, RNF7, ENSG00000285558, ATP1B3, TFDP2, RNU6-425P, XRN1, DIPK2A, ENSG00000244358, CP, SERP1, EIF2A, SIAH2, ENSG00000289005, MBNL1-AS1, AC117394.2, ENSG00000289885, MME, PLCH1, AC104472.1,
SLC33A1, ENSG00000284952, LOC105374174, SSR3, ENSG00000230457, LEKR1, VEPH1, RSRC1, TRIM59, TRIM59-IFT80, NMD3, SPTSSB, WDR49, LRRC77P, MYNN, PHC3, LOC102724479, NCEH1, AC108667.2, NLGN1, ENSG00000226779, MIR7977, LINC00501, AC117465.1, LINC00578,
ZNF639, GNB4, TTC14, TTC14-DT, ENSG00000276690, AC021055.1, KLHL24, ABCC5, ENSG00000272721, AC131235.3, ABCF3, PSMD2, SNORD66, MAGEF1, LOC107986163, EHHADH, MIR5588, TMEM41A, TMEM41A-DT, SENP2, FETUB, SNORD2, ST6GAL1, RTP1, CLDN1,
MB21D2, ATP13A4, OPA1, EEF1A1P23, ATP13A3, LINC01972, LINC01968, LOC124909475, XXYLT1, UBXN7, UBXN7-AS1, FBXO45, WDR53, DLG1, FYTTD1, RUBCN, ZNF718, CTBP1, CTBP1-DT, MAEA, FAM193A, DOK7, FAM86EP, ENSG00000253917, LYAR,
ZBTB49, MAN2B2, BLOC1S4, KIAA0232, AC097382.3, TADA2B, CFAP184, GRPEL1, ENSG00000245468, PSAPL1, SH3TC1, ACOX3, TRMT44, LOC100422637, HS3ST1, ENSG00000287778, RAB28, BOD1L1, MIR5091, FGFBP1, LAP3, MED28, MED28-DT, LCORL, PACRGL,
AC097505.1, ADGRA3, SEPSECS, ENSG00000281501, AC097480.1, ENSG00000286596, RELL1, TLR1, TMEM156, WDR19, ENSG00000249207, RPL37P14, APBB2, AC108050.1, ENSG00000249216, GNPDA2, ATP10D, ENSG00000286294, KIT, ARL9, TMPRSS11F, SULT1B1, STATH, GRSF1, ADAMTS3,
RN7SL218P, CXCL3, MTHFD2L, AC093677.2, EPGN, EREG, AC034139.1, SHROOM3, ENSG00000289379, FRAS1, HIGD1AP13, KPNA2P1, CFAP299, HNRNPDL, MIR575, COPS4, WDFY3, WDFY3-AS2, ARHGAP24, PKD2, AC131944.1, PPM1K, PPM1K-DT, SNCA, AC105445.1,
SMARCAD1, SMARCAD1-DT, RAP1GDS1, ENSG00000214559, ENSG00000289532, METAP1, MIR3684, ADH5, LOC100507053, ADH4, DNAJB14, BANK1, RNU6-462P, NFKB1, AF213884.3, CENPE, AC004053.1, PPA2, NPNT, GIMD1, RPL34, RPL34-DT, OSTC, ELOVL6, ENSG00000288913,
LOC105377366, LINC02945, AP1AR, ENSG00000260526, TIFA, NEUROG2, NEUROG2-AS1, ZGRF1, LARP7, AC093879.2, CAMK2D, ARSJ, ENSG00000291201, METTL14, ARLN, GTF2IP12, ENSG00000291203, ANKRD50, ENSG00000289869, PLK4, LINC02615, LOC101927259, JADE1, ENSG00000280352, SLC7A11,
RAB33B, RAB33B-AS1, ENSG00000145391, AC112236.2, CLGN, TBC1D9, ENSG00000273472, USP38, USP38-DT, SMARCA5, AC106871.1, RN7SKP235, OTUD4, C4orf51, PRMT9, SH3D19, FHIP1A, GATB, AC093599.1, TRIM2, ENSG00000288637, TLR2, LRAT, ENSG00000250398, GASK1B-AS1,
ETFDH, C4orf46, FNIP2, PSME2P3, NAF1, TMA16, FAM218A, TMEM192, ENSG00000249623, RPL9P16, ENSG00000279384, SH3RF1, LINC02275, SCRG1, ENSG00000288025, SPCS3, SPCS3-AS1, ENSG00000289149, ENSG00000249084, AC114798.1, ENSG00000289139, SLC25A4, SNX25, CFAP97, SORBS2,
CYP4V2, FLJ38576, FAT1, ENSG00000250971, ENSG00000250620, TRIML2, ENSG00000288549, MRPL36, ENSG00000249116, ICE1, ICE1-DT, MED10, ENSG00000287031, LINC02236, SEMA5A, SNHG18, MARCHF6, LINC01513, ENSG00000279450, ENSG00000250106, ENSG00000251196, ENSG00000248145, RPS23P5, TRIO, ZNF622,
ENSG00000289112, LOC646012, ENSG00000249359, ENSG00000249289, GOLPH3, ENSG00000272086, ZFR, AMACR, ENSG00000289791, AGXT2, EGFLAM-AS1, EGFLAM, EGFLAM-AS5, AC008964.1, DAB2, ENSG00000289699, TTC33, ENSG00000251131, ANXA2R-AS1, ANXA2R, ENSG00000177738, ENSG00000261604, NNT, ENSG00000248092, PELO-AS1,
ITGA2, ITGA2-AS1, MOCS2, MOCS2-DT, FST, NDUFS4, AC034238.3, MAP3K1, AC008937.1, ENSG00000248652, ENSG00000289152, LOC101928505, PLK2, ELOVL7, ERCC8, NDUFAF2, NLN, SGTB, ENSG00000269961, KGD4, CCDC125, MARVELD2, OCLN, GTF2H2C, MCCC2,
FCHO2, ENSG00000272081, TMEM171, LOC340090, ENSG00000249293, ARHGEF28, NSA2, GFM2, ANKRD31, HMGCR, AC008897.2, CERT1, POLK, IQGAP2, MTX3, ZFYVE16, ENSG00000289317, FAM151B, FAM151B-DT, XRCC4, TMEM167A, VCAN, RNU6-727P, ENSG00000289462, ENSG00000250156,
LYSMD3, NR2F1-AS1, RFESD, RHOBTB3, ELL2, AC104123.1, AC020900.1, EFNA5, MAN2A1, TSLP, WDR36, AC008572.1, HMGN1P13, ENSG00000251099, APC, SRP19, TMED7, TMED7-TICAM2, ATG12, AP3S1, ARL14EPL, COMMD10, ENSG00000271918, HSD17B4, PRR16,
SNCAIP, CSNK1G3, ENSG00000288766, ENSG00000248752, PHAX, PRRC1, SLC12A2, SLC12A2-DT, ENSG00000197536, ENSG00000283782, CCNI2, ATP6V0E1P1, AFF4, AFF4-DT, HSPA4, ENSG00000279691, AC113410.4, AC005355.1, CAMLG, MACROH2A1, AC026691.1, RNU6-1148P, ENSG00000120709, CDC25C, EGR1,
HSPA9, CTNNA1-AS1, SNORA74D, SLC23A1, PURA, PFDN1, EIF4EBP3, VTRNA1-1, ENSG00000292256, VTRNA1-2, PCDHAC1, PCDHB2, DIAPH1, ENSG00000228737, ARAP3, ENSG00000289478, DELE1, GNPDA1, SPRY4, LINC01844, FGF1, NR3C1, ABLIM3, ARHGEF37, AC022100.1,
MIR378A, HMGXB3, TIGD6, RPS14, ENSG00000254333, NDST1, ZNF300, SLC36A1, AC011374.1, MFAP3, FAM114A2, LARP1, AC010476.2, THG1L, AC025437.3, AC114321.1, RARS1, TLX3, ENSG00000275038, NPM1, MIR3912, DUSP1, ENSG00000290019, CPEB4, ENSG00000250256,
MSX2, CPLX2, CLTB, UIMC1, NSD1, RAB24, PRELID1, DDX41, RMND5B, CLK4, ZFP2, ZNF879, HNRNPH1, MAML1, GFPT2, MGAT1, ENSG00000280161, LINC00847, HEIH, BTNL8, SNORD95, EXOC2, ENSG00000271727, AL033381.1, ENSG00000289842,
FOXQ1, ENSG00000280423, MIR4645, ENSG00000230438, BPHL, ECI2, ECI2-DT, AL136309.4, FARS2, LYRM4, ENSG00000288860, ENSG00000238221, SNRNP48, GCNT2, MCUR1, ENSG00000285639, ATXN1, ENSG00000229931, FAM8A1, ENSG00000286885, RNA5SP204, ENSG00000218976, AL022726.1, MBOAT1, PRL,
NRSN1, DCDC2, TDP2, ACOT13, C6orf62, ENSG00000288851, LINC02828, AL133268.3, ENSG00000219682, H1-1, ENSG00000224447, ENSG00000234816, H2BC3, HFE, H2BC5, ENSG00000289117, H2BC8, H2AC8, HCG11, LINC00240, GUSBP2, H2BC11, H2AC11, ENSG00000290009, ZNF391,
LOC100131289, H2BC13, H2AC13, ENSG00000217862, H2BC14, H2AC14, H4C11, H4C12, H2BC15, H2AC15, H1-5, H3C11, ENSG00000226314, ZKSCAN4, GPX5, ZNF311, HLA-F-AS1, ENSG00000227758, ENSG00000273340, ENSG00000270896, TRIM26, ENSG00000229068, PRR3, GNL1, ABCF1,
ENSG00000290047, MRPS18B, PPP1R10, MDC1, TUBB, DDR1, TCF19, CCHCR1, C6orf47, CSNK2B, GPANK1, ENSG00000263020, MSH5, CLIC1, MSH5-SAPCD1, ATF6B, PRRT1, PPT2, PPT2-EGFL8, LOC100507547, ENSG00000285085, AGPAT1, GPSM3, AL645941.3, RING1,
ENSG00000288751, B3GALT4, DAXX, BAK1, HMGA1, NUDT3, ZNF76, DEF6, PPARD, MIR7111, MIR5690, LHFPL5, BRPF3, ENSG00000246982, STK38, SRSF3, PANDAR, RNF8, CCDC167, GLO1, ENSG00000218809, TFEB, ENSG00000124593, PRICKLE4, TOMM6,
BYSL, MED20, ENSG00000288721, TAF8, TRERF1, RPL7L1, RRP36, LOC105375070, NFKBIE, CLIC5, ENSG00000229349, RCAN2, RCAN2-DT, ENSG00000225730, ADGRF1, TNFRSF21, ADGRF4, RPL27AP7, TRAM2, TRAM2-AS1, GSTA5, GSTA4, RN7SK, RNU6-464P, AL034374.1,
LINC01564, LRRC1, LRRC1-DT, HMGCLL1, LINC00680, LOC101927293, ENSG00000283352, LMBRD1, FAM135A, B3GAT2, OGFRL1, MIR4282, KHDC1, EEF1A1, MYO6, IRAK1BP1, PHIP, AL356776.2, ENSG00000231533, LCA5, AL391840.3, TTK, BCKDHB, TENT5A, LAP3P1,
ENSG00000280232, SYNCRIP, SNHG5, ENSG00000111850, SLC35A1, LOC124901358, RNGTT, ENSG00000280277, ENSG00000289931, MDN1, BACH2, GPR63, KLHL32, ASCC3, ENSG00000260000, ENSG00000287397, PREP, ENSG00000286084, QRSL1, CD24, BEND3, RPL3P7, AFG1L, CCDC162P, SMPD2,
PPIL6, CDC40, SNORA40C, SLC60A2, SLC60A2-DT, FCF1P5, ENSG00000237234, LOC124901497, FRK, DSE, TSPYL1, ENSG00000285446, RWDD1, ENSG00000289304, ROS1, DCBLD1, TBC1D32, SERINC1, PKIB, ENSG00000279114, ENSG00000285941, RNF146, ECHDC1, BMPR1AP1, ENSG00000226149,
EPB41L2, CCN2, LINC01013, STX7, AL032821.1, SGK1, ENSG00000213118, HBS1L, LOC124901405, ENSG00000226004, ENSG00000229922, HECA, LOC102723690, LINC02941, FUCA2, ENSG00000257065, LTV1, EPM2A, AL023806.1, AL138916.1, TAB2, PCMT1, LRP11, RAET1E-AS1, RAET1L,
PLEKHG1, AL450344.3, MTHFD1L, CNKSR3, LOC101928868, ENSG00000288520, LOC115308161, ENSG00000288910, SNX9, SYNJ2, EZR, RNU6-293P, RSPH3, TAGAP-AS1, WTAP, LPAL2, ENSG00000292246, LOC102724087, AL627443.1, LOC124901524, RPS6KA2, AL023775.2, ENSG00000289838, AL606970.1, ENSG00000223485,
ENSG00000226445, THBS2, PHF10, PSMB1, TBP, PDCD2, PRKAR1B, INTS1, TMEM184A, ELFN1, EIF3B, LOC107986760, ENSG00000288792, AP5Z1, ENSG00000273084, ACTB, AC006483.2, ENSG00000235944, ENSG00000291099, CCZ1, EIF2AK1, USP42, ZDHHC4, AC004948.1, VWDE,
ARL4A, SNORA63, ENSG00000236318, LINC02889, AC006482.1, SP4, ENSG00000290069, ENSG00000105889, TOMM7, ENSG00000286703, HYCC1, SNORD65C, CCDC126, FAM221A, AC006026.3, PALS2, GSDME, ENSG00000288962, SNX10, ENSG00000286507, HOXA1, HOTAIRM1, ENSG00000276528, ENSG00000274396, ENSG00000274864,
ENSG00000276771, ENSG00000277694, HOXA4, HOXA10-AS, MIR196B, CPVL-AS2, AC005162.2, CPVL, CHN2, SCRN1, FKBP9, NT5C3A, FLJ20712, SEPTIN7, SEPTIN7-DT, AOAH-IT1, AC007349.4, ENSG00000188185, ENSG00000289403, MRPL32, LOC124901619, DBNL, ENSG00000288746, POLM, POLD2,
NUDCD3, H2AZ2, H2AZ2-DT, PURB, AC004854.2, FASTKD4, SEPTIN7P2, ENSG00000291208, TNS3, HUS1, UPP1, AC091730.1, ENSG00000286995, ENSG00000280890, ZNF713, SUMF2, CHCHD2, GUSB, ASL, LINC00174, ENSG00000232546, ENSG00000230295, TYW1, TYW1B, NSUN5,
BCL7B, ABHD11, SNORA14A, RNU6-863P, AC003988.1, LOC100420647, SEMA3E, SEMA3A, RPL7P30, LINC03017, DMTF1, DMTF1-AS1, CFAP69, ENSG00000289836, CLDN12, ENSG00000273299, FZD1, AKAP9, PEX1, RBM48, AC000065.1, CDK6, CDK6-AS1, ENSG00000278388, BET1,
ENSG00000231170, SLC25A13, ENSG00000226046, ENSG00000284707, BRI3, ARPC1A, ENSG00000284292, LOC105375421, ATP5MF, ATP5MF-PTCD1, ZKSCAN5, COPS6, TRAPPC14, ZCWPW1, MEPCE, AC092849.2, TSC22D4, SLC12A9, SLC12A9-AS1, SERPINE1, ENSG00000232445, AC005096.1, AC005086.2, PRKRIP1, ENSG00000290830,
FAM185A, AC105052.5, NAPEPLD, PMPCB, SYPL1, ENSG00000290116, DLD, IMMP2L, LSMEM1, HRAT17, LINC01392, MET, CAPZA2, AC006364.1, ENSG00000289434, METTL2B, ATP6V1F, FLNC-AS1, AHCYL2, LOC105375501, ENSG00000290319, CEP41, MEST, ENSG00000277269, EXOC4,
SLC35B4, TRIM24, ZC3HAV1L, IFT56, AC083880.1, OR9A4, ENSG00000239944, PRSS2, ZNF786, ZNF282, ZNF777, ATP6V0E2, ATP6V0E2-AS1, REPIN1, REPIN1-AS1, ENSG00000289052, FASTK, PRKAG2, ENSG00000290095, ACTR3B, ENSG00000289146, PAXIP1, PAXIP1-DT, ENSG00000217825, RNF32,
RNF32-DT, AC006357.1, NOM1, DNAJB6, NCAPG2, ZNF596, ENSG00000223508, AC004908.2, FBXO25, TDRP, KBTBD11-AS1, AC019257.2, MCPH1, MCPH1-DT, AGPAT5, ENSG00000249898, CLDN23, MFHAS1, MSRA, ENSG00000260093, AC034111.2, FAM167A, GATA4, DLC1, TUSC3,
ZDHHC2, VPS37A, CNOT7, PDGFRL, PCM1, HR, HRURF, LOC254896, ENSG00000284956, STC1, DOCK5, ENSG00000287185, MIR6876, CDCA2, PPP2R2A, BNIP3L, SDAD1P1, PNMA2, ZNF395, AC025871.2, ENSG00000285601, LINC00589, LOC101929470, LEPROTL1, ENSG00000289334,
PPIAP84, GSR, WRN, PURG, POFUT3, ENSG00000219491, AP006545.3, ASH2L, NSD3, LETM2, ENSG00000289104, TACC1, IDO1, AC007991.2, ENSG00000289853, GOLGA7, POLB, CHRNA6, THAP1, ENSG00000286837, FNTA, LOC124901942, ENSG00000215177, ENSG00000287959, ENSG00000253702,
PCMTD1, ENSG00000228801, LINC02984, RGS20, ENSG00000253114, RPS20, SNORD54, ENSG00000253603, ENSG00000248578, AC084082.1, RRS1, RRS1-DT, ADHFE1, ENSG00000285791, AC009879.4, MYBL1, SGK3, ENSG00000245910, C8orf34, SLCO5A1, SLCO5A1-AS1, NCOA2, TRAM1, LACTB2-AS1, MSC-AS1,
STAU2-AS1, GDAP1, AC103952.1, PKIA-AS1, MRPS28, TPD52, ENSG00000276418, RN7SL41P, ZBTB10, SLC10A5, ENSG00000280193, LRRCC1, E2F5, ENSG00000260493, RBIS, WWP1, OSGIN2, RNA5SP273, TMEM64, AC010834.1, PDP1, MIR378D2HG, MIR378D2, RAD54B, CCNE2,
RNU6-1209P, AP003465.2, UQCRB, UQCRB-AS1, RPL30, ENSG00000288752, NIPAL2, ENSG00000278914, RPS20P23, AC027373.1, SYBU, ENSG00000248050, EXT1, SAMD12, ENSG00000281641, TNFRSF11B, COLEC10, MAL2, SNTB1, ENSG00000272502, HAS2, AC037486.1, AC108136.1, ZHX2, AC016405.2,
ENSG00000272384, TBC1D31, AC068228.3, ZHX1, RN7SKP155, AC135166.1, AC090753.1, LOC101927588, ZNF572, NSMCE2, WASHC5, LOC105375750, LRATD2, KCNQ3, ST3GAL1, ENSG00000261220, ENSG00000289050, ZFAT, AC083843.2, ENSG00000289405, LOC105375775, TRAPPC9, AGO2, ENSG00000280303, PTK2,
JRK, THEM6, LNCOC1, AC108002.1, LY6D, AC083841.2, ENSG00000291308, MAFA, PYCR3, GFUS, ENSG00000181135, PUF60, ENSG00000287222, AC234917.1, EXOSC4, AC109322.1, ENSG00000290230, SHARPIN, HGH1, CPSF1, AC233992.3, PPP1R16A, RECQL4, LRRC14, ZNF251,
ZNF7, COMMD5, AF235103.3, ZNF250, LOC124902108, SMARCA2, PLPP6, CDC37L1, CDC37L1-DT, RCL1, RIC1, INCR1, MAHAC, LINC02851, RPL7AP47, ENSG00000215237, ENSG00000291185, SNAPC3, CNTLN, KLHL9, MTAP, ENSG00000264545, TUBB8P1, CDKN2A, CDKN2B-AS1,
AL449423.1, CDKN2B, ENSG00000274055, CAAP1, MOB3B, MTCO3P30, ACO1, TOPORS, TZMP1, ENSG00000288684, APTX, SUGT1P1, UBE2R2, NUDT2, KIF24, DCTN3, LOC730098, AL162231.2, ENSG00000261215, SPATA31G1, CREB3, TLN1, MIR6853, GNE, RNF38,
ZBTB5, RNU7-124P, SHB, LOC105376060, AL353770.4, PABIR1, FXN, ENSG00000285130, APBA1, AL162412.1, PTAR1, MAMDC2-AS1, KLF9, ENSG00000289159, ABHD17B, TMC1, VPS13A, VPS13A-AS1, LNCARSR, FRMD3-AS1, RNU4-15P, QNG1, RMI1, SLC28A3-AS1, AL353743.2,
KIF27P2, AL161447.2, ENSG00000235819, LOC105376127, DAPK1, LOC124902204, MIR4289, SYK, ENSG00000229694, AL158071.4, ROR2, ENSG00000225511, ENSG00000290644, CARD19, LOC101927993, FAM120A, FAM120AOS, MIR548AU, SLC71A2, AOPEP, AL157936.1, AL161729.2, CDC14B, ENSG00000159712, ENSG00000235494,
TMOD1, TRIM14, CORO2A, SEC61B, ALG2, NR4A3, STX17, ENSG00000255145, ERP44, INVS, RNF20, PGAP4, SMC2, ABCA1, AL359182.1, TMEM38B, RPL31P43, ELP1, ABITRAM, CTNNAL1, EPB41L4B, PALM2AKAP2, ZNF483, DNAJC25, DNAJC25-GNG10,
LRRC37A5P, UGCG, ENSG00000259953, FAM225A, SLC31A2, FKBP15, SLC31A1, RGS3, DELEC1, CDK5RAP2, MEGF9, CUTALP, AL513122.2, GSN, GSN-AS1, OR1L1, ZBTB6, ENSG00000286718, LHX2, AC006450.1, MIR181A2HG, NR6A1, GAPVD1, ENSG00000229582, LMX1B,
LMX1B-DT, LRSAM1, RPL12, NIBAN2, STXBP1, CDK9, MIR2861, SPTAN1, DYNC2I2, ZER1, TBC1D13, ENSG00000204055, AL353803.4, ENSG00000288956, GPR107, ENSG00000289226, ABL1, ENSG00000289000, RAPGEF1, SETX, TTF1, GTF3C4, DDX31, SURF4, REXO4,
VAV2, BRD3, WDR5, ENSG00000273249, PPP1R26, MRPS2, PIERCE1, CAMSAP1, ENSG00000238058, SEC16A, SNHG7, AJM1, ENSG00000148362, CLIC3, AL807752.3, TUBB4B, DPH7, EHMT1, ARRDC1-AS1, AKAP17A, GYG2, ARSD, ARSL, ENSG00000228459, CLCN4,
MID1, ENSG00000282840, MSL3, ENSG00000229083, TLR7, TMSB4X, AC079171.1, RAB9A, PIR, ACE2, ACE2-DT, SYAP1, LOC101928389, SCML1, SCML2, PHKA2, ENSG00000286724, SH3KBP1, BCLAF3, AL807740.1, MBTPS2, SMS, PTCHD1, ACOT9, SAT1,
LOC127933115, CXorf58, APOO, PRRG1, ENSG00000250349, SYTL5, RPGR, AL592164.1, BCOR, MAOA, ENSG00000236751, CHST7, UBA1, CDK16, AL591503.1, MIR4769, SYN1, OTUD5, ENSG00000288908, RNU6-722P, ENSG00000288053, ENSG00000289245, PRICKLE3, SYP, SHROOM4,
MAGED1, KDM5C, SMC1A, RIBC1, FAM120C, WNK3, VCF2, ENSG00000227486, ZXDA, AMER1, AL356317.2, ENSG00000231809, OPHN1, ENSG00000235382, SNX12, ENSG00000224430, MAGT1, COX7B, KLHL4, DIAPH2, BTK, RPL36A, RPL36A-HNRNPH2, IL1RAPL2, PRPS1,
TSC22D3, ACSL4, ENSG00000289365, CT83, WDR44, LONRF3, PGRMC1, SLC25A5, SLC25A5-AS1, STEEP1, RNF113A, NDUFA1, ZBTB33, MEMO1P4, OCRL, ELF4, ENOX2, RAP2C, RAP2C-AS1, HS6ST2, GPC4, PLAC1, RTL8B, MMGT1, SLC9A6,
VGLL1, ENSG00000291054, LINC00632, TMEM185A, MTM1, HMGB3, FATE1, RPSAP60, ZNF185, RPL10, AC245140.2, ATP6AP1, ATP6AP1-DT, LAGE3, G6PD, MPP1, RAB39B
